Organism: Xenopus tropicalis
Source: Gene Ontology annotations
Aspect: biological process
Evidence codes: IBA biological aspect of ancestor; IEA electronic annotation

Genes annotated directly (1):
- itk: acts upstream of or within, IEA

Genes annotated directly: involved in, IBA (8):
- ada (adenosine deaminase)
- ada.2 (adenosine deaminase, gene 2)
- cd4 (cd4 receptor)
- hmcn1 (hemicentin 1)
- hsh2d (hematopoietic SH2 domain containing)
- hspd1 (heat shock protein family D (Hsp60) member 1)
- rasgrp1 (RAS guanyl releasing protein 1)
- sh2d2a (SH2 domain containing 2A)

Further genes annotated to more specific terms (9):
- cd3e (CD3e molecule)
- LOC100489117
- ebi3 (Epstein-Barr virus induced 3)
- rag1 (recombination activating gene 1)
- rabl3 (RAB, member of RAS oncogene family-like 3)
- cd3g (CD3g molecule)
- batf (basic leucine zipper transcription factor, ATF-like)
- lck (LCK proto-oncogene, Src family tyrosine kinase)
- eomes (eomesodermin)

GO term: T cell activation
The change in morphology and behavior of a mature or immature T cell resulting from exposure to a mitogen, cytokine, chemokine, cellular ligand, or an antigen for which it is specific.
Identifier: GO:0042110
Synonyms: T lymphocyte activation; T-cell activation; T-lymphocyte activation
Parent terms: is a lymphocyte activation
Child terms with annotated genes: T cell activation involved in immune response (2); T cell differentiation (9); T cell proliferation (1); alpha-beta T cell activation (3)
